# decreased brown fat cell number

Organism: Mus musculus
Source: Mouse Genome Informatics, Mammalian Phenotype annotations of single-gene genotypes

reduction in the number of fat cells from the thermogenic form of adipose tissue

Genes whose perturbation gives this phenotype (4):
- Pck1 (phosphoenolpyruvate carboxykinase 1, cytosolic): Pck1<tm1.1Lre>/Pck1<tm1.1Lre> PMID:11792850
- Mc3r (melanocortin 3 receptor): Mc3r<tm1Lvp>/Mc3r<tm1Lvp> PMID:10973258
- Mogat2 (monoacylglycerol O-acyltransferase 2): Mogat2<tm1Far>/Mogat2<tm1Far> PMID:19287392
- Mir485 (microRNA 485): Mir485<em1Ycao>/Mir485<em1Ycao> PMID:36161914

Identifier: MP:0009128
Synonyms: decreased brown adipocyte cell number; decreased brown lipocyte cell number; reduced brown adipocyte cell number; reduced brown fat cell number; reduced brown lipocyte cell number
Parent terms: is a abnormal brown fat cell number
